Set: Abnormal upper motor neuron morphology
Species: Homo sapiens
Database: Enrichr library DisGeNET
Set type: genes associated with a disease
Resource: https://www.disgenet.org

Genes (14):
ALDH18A1 ALS2 ERLIN2 FUS GBE1 IFIH1 MATR3 POLR3A POLR3B SETX SIGMAR1 SPG11 TREM2 TYROBP
